Gene set: Ganglioside GD3 (d18:0/24:1(15Z))
Species: Homo sapiens
Database: Harmonizome dataset HMDB Metabolites of Enzymes
Link: http://www.hmdb.ca/metabolites/HMDB11867
Set type: metabolite
Association: protein-metabolite associations by manual literature curation
Measurement: association by literature curation

Genes (39):
B3GALT5, B3GNT5, CD1A, CD1B, CD1C, CD1D, CD1E, CPTP, GBA2, GBGT1, GLTP, GLTPD2, GM2A, GPAA1, LBP, NPC2, PIGA, PIGB, PIGC, PIGF, PIGG, PIGH, PIGK, PIGL, PIGM,
PIGN, PIGO, PIGP, PIGQ, PIGS, PIGT, PIGU, PIGV, PIGW, PIGX, PIGY, PIGZ, PLEKHA8, PLEKHA8P1
